Organism: Mus musculus
Source: MSigDB 2026.2.Mm, GO biological process

Members (81):
- Prkcz (protein kinase C, zeta)
- Nckap1l (NCK associated protein 1 like)
- Pf4 (platelet factor 4)
- Gpr65 (G-protein coupled receptor 65)
- Socs5 (suppressor of cytokine signaling 5)
- Lgals1 (lectin, galactose binding, soluble 1)
- Sash3 (SAM and SH3 domain containing 3)
- Nkap (NFKB activating protein)
- Smad7 (SMAD family member 7)
- Rara (retinoic acid receptor, alpha)
- Opa1 (OPA1, mitochondrial dynamin like GTPase)
- Runx3 (runt related transcription factor 3)
- Brd2 (bromodomain containing 2)
- Brd4 (bromodomain containing 4)
- Malt1 (MALT1 paracaspase)
- Nfkbid (nuclear factor of kappa light polypeptide gene enhancer in B cells inhibitor, delta)
- Gata3 (GATA binding protein 3)
- Tnfsf18 (tumor necrosis factor (ligand) superfamily, member 18)
- Zfp683 (zinc finger protein 683)
- Il4ra (interleukin 4 receptor, alpha)
- Zc3h12a (zinc finger CCCH type containing 12A)
- Ccl19 (C-C motif chemokine ligand 19)
- Sh3rf1 (SH3 domain containing ring finger 1)
- Gli3 (GLI-Kruppel family member GLI3)
- Tbx21 (T-box 21)
- Syk (spleen tyrosine kinase)
- Rhoa (ras homolog family member A)
- Itpkb (inositol 1,4,5-trisphosphate 3-kinase B)
- Il27 (interleukin 27)
- Nfkbiz (nuclear factor of kappa light polypeptide gene enhancer in B cells inhibitor, zeta)
- Rc3h1 (RING CCCH (C3H) domains 1)
- Cd83 (CD83 antigen)
- Loxl3 (lysyl oxidase-like 3)
- Irf1 (interferon regulatory factor 1)
- Tgfbr2 (transforming growth factor, beta receptor II)
- Zfp35 (zinc finger protein 35)
- Kcnk18 (potassium channel, subfamily K, member 18)
- Ada (adenosine deaminase)
- Cd1d1 (CD1d1 antigen)
- Ikzf1 (IKAROS family zinc finger 1)
- Tgfb1 (transforming growth factor, beta 1)
- Gimap5 (GTPase, IMAP family member 5)
- Zap70 (zeta-chain (TCR) associated protein kinase)
- Ap3d1 (adaptor-related protein complex 3, delta 1 subunit)
- Mir326 (microRNA 326)
- Il23a (interleukin 23, alpha subunit p19)
- Foxp3 (forkhead box P3)
- Anxa1 (annexin A1)
- Shb (src homology 2 domain-containing transforming protein B)
- Il2rg (interleukin 2 receptor, gamma chain)
- Jak3 (Janus kinase 3)
- Il6 (interleukin 6)
- Ep300 (E1A binding protein p300)
- Hmgb1 (high mobility group box 1)
- Bcl6 (B cell leukemia/lymphoma 6)
- Hlx (H2.0-like homeobox)
- Ap3b1 (adaptor-related protein complex 3, beta 1 subunit)
- Mir301 (microRNA 301)
- Rc3h2 (ring finger and CCCH-type zinc finger domains 2)
- Nlrp3 (NLR family, pyrin domain containing 3)
- Tnfsf4 (tumor necrosis factor (ligand) superfamily, member 4)
- Ripk2 (receptor (TNFRSF)-interacting serine-threonine kinase 2)
- Runx1 (runt related transcription factor 1)
- Slc4a2 (solute carrier family 4 (anion exchanger), member 2)
- Ascl2 (achaete-scute family bHLH transcription factor 2)
- Prdm1 (PR domain containing 1, with ZNF domain)
- Il4 (interleukin 4)
- Cbfb (core binding factor beta)
- Klhl25 (kelch-like 25)
- Il18 (interleukin 18)
- Shh (sonic hedgehog signaling molecule)
- Cd69 (CD69 antigen)
- Ihh (Indian hedgehog)
- Pnp (purine-nucleoside phosphorylase)
- Socs1 (suppressor of cytokine signaling 1)
- Zbtb7b (zinc finger and BTB domain containing 7B)
- Stat5a (signal transducer and activator of transcription 5A)
- Ccr2 (C-C motif chemokine receptor 2)
- Il2 (interleukin 2)
- Gimap3 (GTPase, IMAP family member 3)
- Ccr7 (C-C motif chemokine receptor 7)

Gene set: GOBP_REGULATION_OF_ALPHA_BETA_T_CELL_DIFFERENTIATION
regulation of alpha-beta T cell differentiation
Exact source: GO:0046637
